# Pick disease

Organism: Homo sapiens
Source: GenCC gene-disease validity submissions

Genes (2):
- PSEN1 (presenilin 1): strong (autosomal dominant, Genomics England PanelApp)
- MAPT (microtubule associated protein tau): strong (autosomal dominant, Genomics England PanelApp); strong (autosomal dominant, Labcorp Genetics (formerly Invitae)) PMID:121408 PMID:8789453

Identifier: MONDO:0008243
